Organism: Rattus norvegicus
Source: Rat Genome Database disease ontology annotations
Evidence codes: ISO sequence orthology

Genes annotated directly (30):
- Nr2f1 (nuclear receptor subfamily 2, group F, member 1): ISO from ClinVar PMID:28492532
- Piezo2 (piezo-type mechanosensitive ion channel component 2): ISO from ClinVar PMID:24726473
- Kat6b (lysine acetyltransferase 6B): ISO from ClinVar PMID:25741868
- Wwc3 (WWC family member 3): ISO from ClinVar PMID:25741868
- Ogt (O-linked N-acetylglucosamine (GlcNAc) transferase): ISO from ClinVar PMID:25741868
- Samd9 (sterile alpha motif domain containing 9): ISO from ClinVar PMID:28492532
- Vps13b (vacuolar protein sorting 13 homolog B): ISO from ClinVar PMID:25741868
- Sos1 (SOS Ras/Rac guanine nucleotide exchange factor 1): ISO from ClinVar PMID:17143285
- Fzd4 (frizzled class receptor 4): ISO from CTD PMID:17103440
- Asxl3 (ASXL transcriptional regulator 3): ISO from ClinVar PMID:25741868
- Efemp1 (EGF-like fibulin extracellular matrix protein 1): ISO from ClinVar PMID:25741868
- Kmt2d (lysine methyltransferase 2D): ISO from ClinVar PMID:28492532
- Tgfbr2 (transforming growth factor, beta receptor 2): ISO from ClinVar PMID:17576681
- Plod1 (procollagen-lysine, 2-oxoglutarate 5-dioxygenase 1): ISO from ClinVar PMID:10874315
- Lrp2 (LDL receptor related protein 2): ISO from ClinVar PMID:25158045
- Nog (noggin): ISO from ClinVar PMID:16532400
- Cep63 (centrosomal protein 63): ISO from ClinVar PMID:21983783
- Wdr45 (WD repeat domain 45): ISO from ClinVar PMID:23176820
- Ildr1 (immunoglobulin-like domain containing receptor 1): ISO from ClinVar PMID:24033266
- Col5a1 (collagen type V alpha 1 chain): ISO from ClinVar PMID:25741868
- Col4a1 (collagen type IV alpha 1 chain): ISO from ClinVar PMID:19344236
- Trpv4 (transient receptor potential cation channel, subfamily V, member 4): ISO from ClinVar PMID:15152081
- Por (cytochrome p450 oxidoreductase): ISO from ClinVar PMID:25741868
- Gabrb2 (gamma-aminobutyric acid type A receptor subunit beta 2): ISO from ClinVar PMID:25741868
- Fbn2 (fibrillin 2): ISO from ClinVar PMID:17576681
- Nsdhl (NAD(P) dependent 3-beta-hydroxysteroid dehydrogenase NSDHL): ISO from ClinVar PMID:25741868
- Syt1 (synaptotagmin 1): ISO from ClinVar PMID:25741868
- Commd8 (COMM domain containing 8): ISO from ClinVar PMID:25741868
- Tgfbr1 (transforming growth factor, beta receptor 1): ISO from ClinVar PMID:16596670
- Fbn1 (fibrillin 1): ISO from ClinVar PMID:10090557; ISO from CTD PMID:22772368

Genes annotated directly: ISO from ClinVar (6):
- Stag2 (STAG2 cohesin complex component)
- Gjc2 (gap junction protein, gamma 2)
- Grin2a (glutamate ionotropic receptor NMDA type subunit 2A)
- Snrnp200 (small nuclear ribonucleoprotein U5 subunit 200)
- Kat6a (lysine acetyltransferase 6A)
- Kmt5b (lysine methyltransferase 5B)

Further genes annotated to more specific terms (5):
Ski, Kifbp, Nek9, Scarf2, Npr3

Disease: Arachnodactyly
An abnormal bone development that is characterized by extra long and slender hands and fingers, such that the clenched thumb extends beyond the ulnar side of the hand. Arachnodactyly can include feet and toes. Arachnodactyly has been associated with several gene mutations and syndromes.
Identifier: DOID:9005367
Synonyms: Arachnodactylies
Parent terms: is a Congenital Limb Deformities
Child terms with annotated genes: congenital contractural arachnodactyly (2); Van den Ende-Gupta syndrome (1); Marden-Walker Syndrome (1); BOUDIN-MORTIER SYNDROME (1); Shprintzen-Goldberg Craniosynostosis (3)
